Gene list: Carcinoma, Transitional Cell
Species: Homo sapiens
Database: Harmonizome dataset DisGeNET Gene-Disease Associations
Link: https://www.disgenet.org/browser/0/1/0/C0007138
Set type: disease
Association: gene-disease associations curated from genetic association studies
Measurement: genetic association by data aggregation from genome-wide association and other genetic association studies

Genes (569):
ATR, AMBP, POSTN, TMSB4X, GGH, IFNA13, WLS, CAV1, DUSP1, HMGB1, DEDD, MYC, CEBPA, GAB1, PSCA, CST3, TMPRSS13, HMOX1, MSH6, THBS1, S100A1, CDK2, MT-CO2, CTAG1B, DDR2,
DEPDC1, SMAD3, FGF23, TMED7, NR3C1, USP28, BGN, NXT1, TLR6, IFNA2, DHCR24, MLH1, ZNF654, ASCC1, ANGPTL4, UPK1A, HOXB13, FHIT, BUB1B, LRPAP1, TNFAIP6, DGCR8, RRM2B, GNAS, SGSM3,
SPARCL1, ELK1, VIM, KCNK17, ARIH1, POU5F1, DECR1, TSC2, EIF5A2, HRAS, ALK, CEACAM5, TACC3, CCL18, NOTCH3, PTCH1, MAPK1, ANXA10, UPK3A, TNFRSF12A, TWIST1, UPK2, CD82, IFNB1, BCL2,
CBX8, S100B, TARBP2, NEU1, E2F3, KAT2A, KRT14, AXIN2, KMT2C, KPNA2, FGF2, SLCO6A1, IFNA17, BRINP1, CEBPD, GABPA, KRT20, EIF4EBP1, HDAC6, ZNRD2, CAD, GSTO2, EIF4E, DNMT3B, HDAC4,
FOXA2, EPHB2, XRCC6, FABP2, TSC1, CUL1, PTOV1, OPN1LW, CCN2, SKP2, PIAS1, B3GNT2, GLS2, FGF19, RRM2, PINX1, TGFB1, RPE65, XPO5, KRAS, FGF21, CD99, PIK3R1, MCM2, DCC,
CDC42EP3, NAT2, CISH, MMD, S100A9, GPX2, MRPL28, HMMR, TIMP2, MSH2, DCN, MVP, GZMB, HEPACAM, CLDN5, PDCD1, CHI3L1, IFNA1, CTAG1A, CHD6, BOK, GPT, CSTF2, PCNA, KCNN3,
LIAT1, ROR2, CHEK2, IGF1R, BSG, CCND2, PRMT5, PAX2, SFXN1, AKT1, IGFBP3, LGALS9, PMS2, NOS3, PDCD1LG2, MAD2L1, FCGR2B, TERT, ATP7A, AQP3, FASLG, BCL6, IGFBP7, HAMP, FCGR2A,
GSTO1, SH3BGRL3, PSG2, IL4, LEP, NEURL1, PPARA, RECK, CDX2, PHB1, GFRA3, EGFR, FABP4, RORA, KDM6A, PTF1A, DNER, MPO, STAT3, DAB2IP, CDKN2A, GATA3, RSF1, EIF4G2, NAIP,
TNKS, APOBEC3B, PABPC1, EMP3, WNT5A, LTB4R, E2F1, HPGDS, XRCC1, ANKRD36B, ANGPT1, TGM2, CD200, ITGA5, CD44, ENG, SLC16A3, DAPK1, CHGA, SMUG1, MMP13, DLL1, CTHRC1, IRF3, NCOR1,
LASP1, TMOD2, CNR1, CEACAM7, CD74, ZHX2, HDAC3, HLA-G, PLA2G4A, HDAC5, TGFBI, PIK3CB, CSAG2, CSAG3, INHBA, IMP3, CEACAM3, UPP2, ABO, EPHA3, KIR3DL1, BRCA1, HDAC8, GSTM1, ZBTB7A,
SOCS3, THBD, ARID1A, NCOA3, EMP2, LMLN, MET, LGALS4, ANXA2, SET, RPS6KB1, SDC1, CCNA2, FCGR2C, ERBB3, PRAME, GSTA1, CCL28, MUC7, ADAM9, TMED7-TICAM2, TGFB2, GPBAR1, MME, PCBP4,
CMAS, ERBB2, PLAU, CEP63, MARCKSL1, GSTT1, FLT1, SYP, TLR10, FOLH1, SOX4, MTR, HAS3, ZNF671, KIF20B, SHH, ESR2, BST2, BDNF, PLEK, ISYNA1, TMEM67, RNF2, CDKN2B, MBD2,
VEGFA, PLK1, MAGEC2, GSTP1, KRT17, EZH2, TMOD3, LUM, TNFAIP2, EIF3A, MSLN, FGF7, EFNA1, BRCA2, CCNE1, IFNG, GPR87, CDC20, KAT2B, NID2, DOC2A, LGALS1, CD163, DLC1, ESPL1,
DCTN6, PTGES, NLRP9, TLR2, IFNL2, TP63, ESR1, CCN4, CYP1B1, NLRP4, GEM, UGT2B7, SLC16A4, AR, KISS1R, HLA-DMA, TUG1, CD274, SATB2, PPL, CSF3, CKS1B, DACT1, XRCC5, GDE1,
RAF1, OGG1, HDAC1, ABCB1, TBC1D9, DAB2, ST13, TNF, UVRAG, CIP2A, IGF2, FN1, IRF9, CCND1, NME1, ALKBH1, TNC, TRPV2, NUMA1, BAP1, PIKFYVE, AHR, NDN, LMNA, CYBB,
DACH2, LAT, EGF, FGFR3, TGFA, CD40LG, PRRC2C, CD40, CTNNB1, NECTIN4, BCL2L1, LARGE2, MMUT, CD24, ERCC1, MSMB, ANXA1, CAGE1, PTGS2, MMP14, ATM, PLG, HDAC9, FOXA1, MDM2,
APEX1, FASN, NTRK1, ABCC1, CTNNA3, RIT1, TRPM8, TMOD1, KMT2A, FGFR2, PROM1, CEP55, MYB, FGFR1, KRT19, STMN1, ELAVL2, SYK, TOMM34, MUC1, TET2, NOTCH1, CXCL8, PAX8, LZTS1,
CTLA4, CKAP4, CDH1, S100A4, PLAUR, MYOG, HSPA5, NACC1, PIK3CA, IL1B, MIB1, DLGAP5, NFE2L2, STAG2, KRT5, KISS1, HSPA1A, TP53BP1, RBX1, NCAM1, APAF1, FOXM1, CRLF3, MMP9, NRAS,
NME5, APOA1, XPC, TLR7, GSTK1, TICAM2, HSPA2, CDKN1A, GPX1, RASSF1, IL6, PDGFRB, IRF6, NFATC1, SFRP1, CBX7, MCM10, NOS2, DPP4, TFPI, MTHFR, CA2, IGFBP5, PAG1, CRYZ,
KLK3, SOX2, MKI67, MTOR, KDR, PKM, HSPA1B, ALKBH2, L1CAM, HNF1B, TIMM8A, EPHA2, SLC7A5, SH3GL2, HRH2, FLOT1, RING1, GSTM2, REN, MAGEA4, UPK1B, CREBBP, TM7SF2, BAX, MMP2,
LTB4R2, MAP2K7, ARHGEF7, DDIT3, SLC12A9, HIF1A, LGALS3, EP300, MXI1, IDH2, PIK3CD, FAS, PEBP1, CYP2A13, PTP4A3, SULF1, CD9, PIK3CG, CHEK1, GDF15, PSMD9, IGF1, NFKB1, GRN, ELAVL3,
CD3E, SUB1, MMP7, SLITRK6, ALB, CYP2E1, CCAR2, IFI27, CASP4, ZNF165, JAK1, TRAP, ERBB4, PTEN, PMAIP1, DNMT1, HDAC2, MRC1, AURKA, UBQLN2, SULT1A1, MST1, VPS51, VDR, TP53,
ALKBH3, BCHE, TIMP1, PECAM1, CASP3, CDK4, ANGPT2, HLA-A, SIRT6, ERCC2, NKX2-1, TMX1, WWOX, ATG7, GSN, DNMT3A, GATA6, KRT18, GRIK2
